Phenotype: whole organism
Organism: Danio rerio
Source: ZFIN single-gene phenotypes, by affected structure or process (part 9 of 15)
Aspect: zebrafish anatomy
Further genes annotated only to more specific terms: 4075
Anatomical structure that is an individual member of Danio rerio.
Identifier: ZFA:0001094
Synonyms: multi-cellular organism
Parent terms: is a anatomical structure
Child terms with annotated genes: male organism (192); female organism (191); compound organ (5034); embryonic structure (906); organism subdivision (4720); anatomical system (6111); portion of organism substance (709); cell (3146)

Genes whose perturbation gives this phenotype, continued:
- kif23: (necrotic) kif23<hi1730Tg/hi1730Tg> ZDB-PUB-040708-1; (viability) kif23<hi1730Tg/hi1730Tg> ZDB-PUB-040708-1
- tnfsf10: (morphology) WT + MO1-tnfsf10 ZDB-PUB-161113-13
- dnm2a: (dead) AB + MO1-dnm2a ZDB-PUB-121102-35; (decreased length) WT + MO1-dnm2a ZDB-PUB-070409-26; (decreased length) AB + MO2-dnm2a ZDB-PUB-130308-23
- kif21a (kinesin family member 21A): (decreased amount) AB/TL + MO2-kif21a + MO4-tp53 ZDB-PUB-231107-6; (decreased amount) AB/TL + MO1-kif21a + MO4-tp53 ZDB-PUB-231107-6
- vgll2a: (absent) vgll2a<ii101/ii101> (AB, TU) ZDB-PUB-230905-55
- uox: (urate oxidase activity decreased process quality) uox<nz56/nz56> ZDB-PUB-221224-15
- glra4a: (decreased amount) WT + MO1-glra4a ZDB-PUB-190306-5
- fga: (decreased amount) fga<mi4007/mi4007> (AB/TL) ZDB-PUB-190122-9; (hemorrhagic) fga<mi4007/mi4007> (AB/TL) ZDB-PUB-190122-9; (viability) fga<mi4007/mi4007> (AB/TL) ZDB-PUB-190122-9; 3 more
- pycr1a: (decreased length) WT + MO1-pycr1a ZDB-PUB-170214-54; (malformed) WT + MO1-pycr1a ZDB-PUB-090807-9; (apoptotic) WT + MO1-pycr1a ZDB-PUB-090807-9; 14 more
- micall2b (mical-like 2b): (increased speed) TU + MO2-micall2b ZDB-PUB-170419-4
- ivy: (viability) ivy<tm271a/tm271a> ZDB-PUB-970210-16; (lethal (sensu genetics)) ivy<tm271a/tm271a> ZDB-PUB-060503-2; (lethal (sensu genetics)) ivy<tp30/tp30> ZDB-PUB-060503-2; 1 more
- itgb1b: (migrasome decreased amount) itgb1b<pku370/pku370> ZDB-PUB-190803-9
- ega: (shape) ega<hi2005Tg> ZDB-PUB-060503-2
- calcrla: (increased amount) AB + MO3-calcrla ZDB-PUB-160617-4; (decreased thickness) y1Tg + MO1-calcrla ZDB-PUB-080311-8
- msi2b: (degenerate) WT + MO2-msi2b + MO4-tp53 ZDB-PUB-140318-2; (axis shortened) WT + MO1-msi2b + MO4-tp53 ZDB-PUB-140318-2; (axis truncated) WT + MO2-msi2b + MO4-tp53 ZDB-PUB-140318-2; 5 more
- creb3l2: (decreased length) creb3l2<m662/m662> (AB) ZDB-PUB-970210-31
- ger: (lethal (sensu genetics)) ger<tc11c/tc11c> ZDB-PUB-060503-2; (viability) ger<tc11c/tc11c> ZDB-PUB-970210-29
- ppox: (shape) ppo<cm21> ZDB-PUB-060503-2; (decreased size) ppox<t23572/t23572> (TU) ZDB-PUB-080616-23; (necrotic) ppox<t23572/t23572> (TU) ZDB-PUB-080616-23; 3 more
- smyd1a: (decreased amount) smyd1a<mb5/mb5> ZDB-PUB-190301-7
- appl2: (edematous) WT + MO1-appl2 ZDB-PUB-080506-13; (bent) WT + MO1-appl2 ZDB-PUB-080506-13; (apoptotic) WT + MO1-appl2 ZDB-PUB-080506-13
- mynn: (decreased life span) mynn<ioz054Gt/ioz054Gt> ZDB-PUB-220622-19; (viability) mynn<ioz054Gt/ioz054Gt> ZDB-PUB-220622-19; (dead) mynn<ioz054Gt/ioz054Gt> ZDB-PUB-220622-19; 1 more
- aldh7a1: (dead) aldh7a1<ot100/ot100> ZDB-PUB-171025-6; (1-piperideine-6-carboxylate increased amount) aldh7a1<zf2074/zf2074> ZDB-PUB-171021-2; (allysine increased amount) aldh7a1<zf2074/zf2074> ZDB-PUB-171021-2; 39 more
- byp: (viability) byp<tu244c/tu244c> ZDB-PUB-970210-25; (viability) byp<tn209/tn209> ZDB-PUB-970210-25; (lethal (sensu genetics)) byp<tu244c/tu244c> ZDB-PUB-060503-2; 1 more
- dgat2: (increased amount) WT + MO1-dgat2 ZDB-PUB-161228-1; (increased amount) dgat2<sa13945/sa13945> ZDB-PUB-241114-41; (increased amount) dgat2<sa13945/+> ZDB-PUB-241114-41
- etfa: (dead) etfa<vu463/vu463> ZDB-PUB-130710-30; (mitochondrion decreased functionality) etfa<vu463/vu463> ZDB-PUB-130710-30
- sdc2 (syndecan 2): (decreased size) AB + MO4-sdc2 ZDB-PUB-090828-15; (decreased size) AB + MO5-sdc2 ZDB-PUB-090828-15
- oln: (edematous) oln<cz22/cz22> (AB) ZDB-PUB-080902-16; (dead) oln<cz22/cz22> (AB) ZDB-PUB-080902-16
- cwf19l2: (bent) cwf19l2<hi1537Tg> ZDB-PUB-060503-2
- sf3a3: (viability) sf3a3<hi1950Tg/hi1950Tg> ZDB-PUB-040708-1; (necrotic) sf3a3<hi1950Tg/hi1950Tg> ZDB-PUB-040708-1
- usp8: (decreased size) AB + MO1-usp8 ZDB-PUB-100105-30
- dnm1a: (decreased amount) AB + MO1-dnm1a + MO4-tp53 ZDB-PUB-230410-43; (absent) AB + MO2-dnm1a + MO4-tp53 ZDB-PUB-230410-43
- cdnf: (increased amount) cdnf<hki3/hki3> ZDB-PUB-200708-23; (decreased amount) cdnf<hki3/hki3> ZDB-PUB-200708-23
- ca2 (carbonic anhydrase 2): (chloride transport decreased occurrence) WT + MO4-ca2 ZDB-PUB-201022-13; (sodium ion transport increased occurrence) ca2<ot206/ot206> ZDB-PUB-201022-13; (chloride transport decreased occurrence) ca2<ot206/ot206> ZDB-PUB-201022-13; 3 more
- p2ry12: (increased amount) p2ry12<sih3/sih3> (TU) ZDB-PUB-200620-14; (dead) p2ry12<sih3/sih3> (TU) ZDB-PUB-200620-14; (decreased life span) p2ry12<sih3/sih3> (TU) ZDB-PUB-200620-14
- ift122: (anterior-posterior axis decreased length) AB/TL + MO1-ift122 ZDB-PUB-100525-17; (increased curvature) AB/TL + MO1-ift122 ZDB-PUB-100525-17; (increased curvature) AB/TL + MO2-ift122 ZDB-PUB-100525-17; 1 more
- col2a1a: (curved ventral) WT + MO2-col2a1a ZDB-PUB-131119-11; (decreased length) col2a1a<dmh28/+> ZDB-PUB-170825-12
- rhot1a: (anterior-posterior axis decreased length) WT + MO1-rhot1a ZDB-PUB-151021-13
- vsx2: (lacks parts or has fewer parts of type eye) upo334Tg + MO4-tp53 + MO6-vsx2 ZDB-PUB-150513-12; (decreased amount) WT + MO6-vsx2 ZDB-PUB-150513-12; (decreased amount) WT + MO5-vsx2 + MO6-vsx2 ZDB-PUB-150513-12
- dhrs9: (decreased size) AB + MO1-dhrs9 ZDB-PUB-130309-4; (decreased size) AB + MO2-dhrs9 ZDB-PUB-130309-4
- mmut: (methylmalonic acid increased amount) mmut<zh602/zh602> (TL, TU) ZDB-PUB-200225-3; (viability) mmut<zh602/zh602> (TL, TU) ZDB-PUB-200225-3
- foxp2: (increased amount) foxp2<wue101/+> (AB) ZDB-PUB-211019-2; (increased amount) foxp2<wue101/wue101> (AB) ZDB-PUB-211019-2; (decreased amount) foxp2<wue101/wue101> (AB) ZDB-PUB-211019-2; 1 more
- kif7: (absent) kif7<i271/i271> ZDB-PUB-140213-12; (decreased amount) kif7<i271/i271> ZDB-PUB-140213-12; (decreased amount) kif7<co63/co63> (AB) ZDB-PUB-210101-23; 8 more
- tmem138: (anterior region decreased size) AB + MO1-tmem138 ZDB-PUB-200522-20; (decreased length) AB + MO1-tmem138 ZDB-PUB-200522-20
- apoea: (morphology) WT + CRISPR1-apoea ZDB-PUB-130211-4
- cachd1: (decreased distribution) cachd1<nu202/nu202> ZDB-PUB-240103-1; (decreased distribution) cachd1<nu202/+> ZDB-PUB-240103-1
- adcy2a: (decreased amount) AB/TL + MO1-adcy2a ZDB-PUB-200830-4
- dnmt3bb.2 (DNA methyltransferase 3 beta, tandem duplicate b.2): (dead) WT + MO1-dnmt3bb.2 ZDB-PUB-091215-18
- ftt: (dead) ftt<tft9/tft9> (AB) ZDB-PUB-110119-23; (lacks all parts of type pharyngeal arch 3-7 skeleton) ftt<tft9/tft9> ZDB-PUB-160229-5
- dmrt2a: (posterior region decreased amount) TU + MO1-dmrt2a ZDB-PUB-180622-16; (decreased amount) dmrt2a<imm003/imm003> ZDB-PUB-180622-16; (decreased amount) AB + MO1-dmrt2a ZDB-PUB-170510-9; 2 more
- pitx2: (decreased amount) pitx2<ups6/ups6> ZDB-PUB-180629-6; (decreased size) pitx2<sny3/sny3> (AB/TU) ZDB-PUB-160615-2; (decreased size) pitx2<sny7/sny7> (AB/TU) ZDB-PUB-160615-2; 5 more
- unm_tm57b: (decreased length) unm_tm57b<tm57b> ZDB-PUB-060503-2; (shape) unm_tm57b<tm57b> ZDB-PUB-060503-2
- slt: (lethal (sensu genetics)) slt<ty63/ty63> ZDB-PUB-060503-2; (shape) slt<ty63/ty63> ZDB-PUB-060503-2; (viability) slt<ty63/ty63> ZDB-PUB-970210-11
- snap25b: (increased amount) snap25b<sbu83/sbu83> ZDB-PUB-160909-3
- tcf7l1a: (decreased amount) tcf7l1a<m881/m881> ZDB-PUB-190220-2; (decreased length) WT + MO2-tcf7l1a ZDB-PUB-090204-27
- gfi1aa: (decreased amount) gfi1aa<qmc551Gt/qmc551Gt> ZDB-PUB-160721-5
- slc4a1a: (viability) slc4a1a<tr265/tr265> ZDB-PUB-110719-26; (viability) slc4a1a<tr265/tr265> ZDB-PUB-090814-13; (decreased life span) slc4a1a<tr265/tr265> ZDB-PUB-160920-5; 1 more
- smarce1: (iridophore decreased amount) WT + MO1-smarce1 ZDB-PUB-230310-42; (dorsal side has fewer parts of type iridophore) WT + MO1-smarce1 ZDB-PUB-230310-42; (ventral side has fewer parts of type iridophore) WT + MO1-smarce1 ZDB-PUB-230310-42; 2 more
- setb: (decreased amount) WT + MO3-setb ZDB-PUB-161025-42; (increased amount) WT + MO3-setb ZDB-PUB-161025-42; (anterior-posterior axis decreased length) WT + MO2-setb ZDB-PUB-161025-42; 5 more
- gabra1: (decreased amount) AB/TL + MO1-gabra1 ZDB-PUB-200403-167; (increased amount) AB/TL + MO1-gabra1 ZDB-PUB-200403-167; (decreased speed) AB/TL + MO2-gabra1 ZDB-PUB-200403-167; 2 more
- lepr: (increased amount) lepr<sa1508/sa1508> ZDB-PUB-160224-3; (decreased size) WT + MO1-lepr ZDB-PUB-120802-10; (decreased amount) lepr<sa1508/sa1508> ZDB-PUB-160224-3; 1 more
- unm_m575: (shape) unm_m575<m575> (AB) ZDB-PUB-060503-2
- pcdh10a: (increased amount) pcdh10a<co1000/co1000> ZDB-PUB-180401-3; (decreased amount) WT + MO2-pcdh10a ZDB-PUB-180401-3; (decreased amount) pcdh10a<co1000/co1000> ZDB-PUB-180401-3; 1 more
- foxh1: (anterior-posterior axis curved ventral) foxh1<m768/m768> ZDB-PUB-110609-58; (anterior-posterior axis curved ventral) foxh1<pr1/pr1> ZDB-PUB-110609-58; (dead) WT + MO1-foxh1 ZDB-PUB-070907-3; 6 more
- itpr1b: (decreased amount) WT + MO4-itpr1b ZDB-PUB-210323-7; (decreased amount) WT + MO3-itpr1b ZDB-PUB-210323-7; (decreased amount) AB/TL + MO1-itpr1b ZDB-PUB-200830-4
- tfap2a: (decreased amount) tfap2a<ts213/ts213> ZDB-PUB-220518-5; (increased amount) tfap2a<ts213/ts213> ZDB-PUB-220518-5; (decreased amount) tfap2a<nt30/nt30> ZDB-PUB-190605-5; 4 more
- sirt5: (decreased amount) sirt5<nei004/nei004> ZDB-PUB-201125-5
- espl1 (extra spindle pole bodies like 1, separase): (ploidy) WT + MO1-espl1 ZDB-PUB-070122-27; (ploidy) espl1<cz280/cz280> (WIK) ZDB-PUB-070122-27; (lethal (sensu genetics)) espl1<cz280/cz280> (WIK) ZDB-PUB-050913-4
- nrg2a: (decreased life span) nrg2a<mn0237Gt/mn0237Gt> ZDB-PUB-150626-2
- kars1: (increased amount) kars1<omf1/omf1> (NHGRI-1) ZDB-PUB-210629-14; (decreased amount) kars1<omf1/omf1> (NHGRI-1) ZDB-PUB-210629-14; (dead) kars1<omf2/omf2> (NHGRI-1) ZDB-PUB-210629-14; 5 more
- ctps1a: (decreased life span) AB + MO1-ctps1a ZDB-PUB-180923-1
- cnbpa: (increased amount) WT + MO2-cnbpa ZDB-PUB-130610-67; (decreased amount) WT + MO2-cnbpa ZDB-PUB-130610-67; (decreased size) WT + MO1-cnbpa ZDB-PUB-070513-1
- tbx4: (lacks all parts of type pelvic fin) tbx4<mq6/mq6> ZDB-PUB-160220-10; (lacks all parts of type pelvic fin) tbx4<gi1/gi1> ZDB-PUB-160220-10; (lacks all parts of type pelvic fin) tbx4<gi1/+>; tbx4<mq6/+> ZDB-PUB-160220-10
- atf5a: (increased amount) AB + MO1-atf5a ZDB-PUB-220302-21; (decreased amount) AB + MO1-atf5a ZDB-PUB-220302-21
- llg: (lethal (sensu genetics)) llg<cz3322/cz3322> (WIK) ZDB-PUB-050913-4
- kita: (dorsal region has fewer parts of type melanocyte) kita<b5/b5> ZDB-PUB-170928-17; (has fewer parts of type melanocyte) kita<b5/b5> (AB) ZDB-PUB-970108-4
- agbl5: (curved ventral) AB + MO1-agbl5 ZDB-PUB-130918-12; (curved) WT + MO2-agbl5 ZDB-PUB-140513-128
- dhx38: (decreased amount) dhx38<hzu20/hzu20> ZDB-PUB-250126-14; (increased amount) dhx38<hzu20/hzu20> ZDB-PUB-250126-14
- glrbb: (lethal (sensu genetics)) glrbb<ta86d/ta86d> ZDB-PUB-060503-2; (movement behavioral quality) glrbb<ta92/ta92> ZDB-PUB-970210-34; (movement behavioral quality) glrbb<tu230/tu230> ZDB-PUB-970210-34; 20 more
- fsd1: (decreased amount) fsd1<ioz104/ioz104> ZDB-PUB-190425-9; (increased curvature) AB + MO2-fsd1 ZDB-PUB-190131-1; (increased curvature) AB + MO1-fsd1 ZDB-PUB-190131-1; 2 more
- grinaa: (decreased amount) grinaa<ihb550Gt/ihb550Gt> ZDB-PUB-190608-6; (decreased amount) grinaa<ihb550Gt/+> ZDB-PUB-190608-6; (morphology) grinaa<ihb550Gt/ihb550Gt> ZDB-PUB-190608-6
- cpamd8 (C3 and PZP like alpha-2-macroglobulin domain containing 8): (dead) WT + CRISPR2-cpamd8 + CRISPR3-cpamd8 ZDB-PUB-200422-75; (decreased life span) WT + CRISPR2-cpamd8 + CRISPR3-cpamd8 ZDB-PUB-200422-75; (dead) WT + CRISPR4-cpamd8 + CRISPR5-cpamd8 ZDB-PUB-200422-75; 1 more
- prom1b (prominin 1 b): (decreased amount) prom1b<hzu8/hzu8> ZDB-PUB-190801-20
- sae1: (decreased behavioural activity) sae1<hkz5/hkz5> ZDB-PUB-121121-32; (decreased size) sae1<hkz5/hkz5> ZDB-PUB-121121-32; (dead) sae1<hkz5/hkz5> ZDB-PUB-121121-32
- slx4: (decreased life span) slx4<hg66/hg66> ZDB-PUB-181213-8; (decreased size) slx4<hg67/hg67> ZDB-PUB-181213-8; (decreased size) slx4<hg66/hg66> ZDB-PUB-181213-8
- nckap1l: (decreased amount) TU + MO2-nckap1l ZDB-PUB-200810-27; (decreased amount) TU + MO1-nckap1l ZDB-PUB-200810-27
- myot: (decreased mobility) WT + MO1-myot ZDB-PUB-150414-8
- hdac8: (decreased amount) AB + MO3-hdac8 ZDB-PUB-180922-8; (decreased amount) AB + MO2-hdac8 ZDB-PUB-180922-8
- ly96: (decreased amount) ly96<b1365/b1365> (AB) ZDB-PUB-210123-5
- nup107: (dead) nup107<tsu068Gt/tsu068Gt> (AB) ZDB-PUB-120927-15; (decreased length) nup107<tsu068Gt/tsu068Gt> ZDB-PUB-140513-356
- tfg: (increased amount) WT + MO1-tfg ZDB-PUB-220824-1; (increased amount) WT + MO2-tfg ZDB-PUB-220824-1; (viability) ml2Tg + MO1-tfg ZDB-PUB-220824-1; 1 more
- hacl2: (apoptotic) WT + MO1-ilvbl ZDB-PUB-151109-1; (decreased size) WT + MO1-ilvbl ZDB-PUB-151109-1; (anatomical axis decreased length) WT + MO1-ilvbl ZDB-PUB-151109-1
- rps11: (shape) rps11<hi2799Tg> ZDB-PUB-060503-2
- unm_tg280d: (viability) unm_tg280d<tg280d/tg280d> ZDB-PUB-970210-34; (decreased mobility) unm_tg280d<tg280d/tg280d> ZDB-PUB-970210-34
- unm_b1039: (edematous) unm_b1039<b1039/b1039> ZDB-PUB-061227-7
- mcm5: (dwarf-like) AB + MO1-mcm5 ZDB-PUB-110317-7; (anatomical surface decreased area) AB + MO1-mcm5 ZDB-PUB-110317-7
- ikbkb: (decreased amount) ikbkb<sq302/sq302> ZDB-PUB-170817-11; (increased amount) ikbkb<sq302/sq302> ZDB-PUB-170817-11; (decreased life span) ikbkb<sq302/sq302> ZDB-PUB-170817-11; 1 more
- kmt2d: (dead) EKW + MO5-kmt2d ZDB-PUB-180719-8; (anterior-posterior axis decreased length) kmt2d<zy59/zy59> (AB) ZDB-PUB-190904-3; (anterior-posterior axis shortened) WT + MO5-kmt2d ZDB-PUB-150819-11; 7 more
- cntrob (centrobin, centriole duplication and spindle assembly protein): (axis decreased length) WT + MO1-cntrob ZDB-PUB-180223-1; (axis curved) WT + MO1-cntrob ZDB-PUB-180223-1; (decreased amount) WT + MO1-cntrob ZDB-PUB-180223-1
- unm_tf47: (viability) unm_tf47<tf47/tf47> ZDB-PUB-970210-34; (decreased mobility) unm_tf47<tf47/tf47> ZDB-PUB-970210-34
- itga4: (viability) itga4<ko108/ko108>; ko111Tg ZDB-PUB-191005-5
- usp7: (decreased size) AB + MO1-usp7 ZDB-PUB-100105-30
- max: (wholly dorsalized) WT + MO1-max ZDB-PUB-140502-19
- unm_tq254: (shape) unm_tq254<tq254> ZDB-PUB-060503-2
- aqb: (degenerate) aqb<to260b/to260b> ZDB-PUB-970210-11; (viability) aqb<to260b/to260b> ZDB-PUB-970210-11; (lethal (sensu genetics)) aqb<to260b/to260b> ZDB-PUB-060503-2; 2 more
- hrh3: (decreased behavioural activity) hrh3<hki2/hki2> ZDB-PUB-171019-2; (decreased behavioural activity) hrh3<hki2/+> ZDB-PUB-171019-2; (decreased velocity) hrh3<hki2/+> ZDB-PUB-171019-2; 4 more
- adora1b: (decreased amount) WT + MO1-adora1b ZDB-PUB-180113-17
- otud5b: (decreased size) AB + MO1-otud5b ZDB-PUB-100105-30
- lamb2: (lethal (sensu genetics)) lamb2<tm272a/tm272a> ZDB-PUB-060503-2; (viability) lamb2<tz212/tz212> ZDB-PUB-970210-34; (viability) lamb2<tm272a/tm272a> ZDB-PUB-970210-34; 3 more
- sspo: (axis curved) sspo<ut24Tg/+> ZDB-PUB-200511-2; (dorsal-ventral axis curved) sspo<stl297/stl297> ZDB-PUB-200511-2; (medial-lateral axis curved) sspo<stl297/stl297> ZDB-PUB-200511-2; 6 more
- serpine1: (decreased amount) serpine1<zf3500/zf3500> (AB) ZDB-PUB-201120-78; (increased amount) serpine1<zf3500/zf3500> (AB) ZDB-PUB-201120-78; (thigmotaxis increased process quality) serpine1<zf3500/zf3500> (AB) ZDB-PUB-201120-78
- scrt2: (opaque) WT + MO2-scrt2 ZDB-PUB-110124-18; (decreased length) WT + MO2-scrt2 ZDB-PUB-110124-18; (opaque) WT + MO1-scrt2 ZDB-PUB-110124-18; 1 more
- rpl13: (decreased length) rpl13<upv3/upv3> ZDB-PUB-201002-24; (quality) rpl13<hi1016Tg> ZDB-PUB-060503-2; (decreased size) rpl13<hi1016Tg/+> (AB/TU) ZDB-PUB-090106-5
- zeb2a: (anterior-posterior axis decreased length) WT + MO3-zeb2a ZDB-PUB-100105-17; (medial-lateral axis increased width) WT + MO3-zeb2a ZDB-PUB-100105-17; (anterior-posterior axis curved ventral) WT + MO2-zeb2a ZDB-PUB-080327-2; 3 more
- dmd: (decreased amount) AB + MO1-dmd + MO6-dmd ZDB-PUB-210703-45; (increased amount) AB + MO1-dmd + MO6-dmd ZDB-PUB-210703-45; (decreased life span) dmd<ta222a/ta222a> ZDB-PUB-170914-4; 13 more
- cbn: (necrotic) cbn<t2787> ZDB-PUB-060503-2
- lmo7b: (decreased length) WT + MO1-lmo7b ZDB-PUB-081203-21
- kcnq1.1: (edematous) zf237Tg + MO1-kcnq1.1 (AB) ZDB-PUB-110921-37
- naa15b: (increased curvature) WT + MO1-naa15b + MO4-tp53 ZDB-PUB-181207-2
- parlb: (decreased amount) parlb<ot510/+> ZDB-PUB-210307-12; (increased amount) parlb<ot510/ot510> ZDB-PUB-210307-12; (absent) parlb<ot510/ot510> ZDB-PUB-210307-12; 1 more
- nr3c1: (decreased length) WT + MO2-nr3c1 ZDB-PUB-160709-6; (decreased amount) nr3c1<ia30/ia30> ZDB-PUB-170701-5; (increased amount) nr3c1<ia30/ia30> ZDB-PUB-220311-22; 31 more
- fosl2: (increased amount) fosl2<fb16/fb16> ZDB-PUB-160107-8; (decreased amount) fosl2<fb15/fb15> ZDB-PUB-160107-8
- tbx1: (movement behavioral quality) tbx1<tu285/tu285> ZDB-PUB-970210-20; (circling) tbx1<tu285/tu285> ZDB-PUB-970210-20; (viability) tbx1<tu285/tu285> ZDB-PUB-970210-20; 7 more
- gspt1l: (increased amount) gspt1l<cq37/cq37> ZDB-PUB-170313-1; (morphology) gspt1l<cq37/cq37> ZDB-PUB-170313-1; (decreased size) gspt1l<cq37/cq37> ZDB-PUB-170313-1
- tbx6: (decreased length) tbx6<te314a/te314a> ZDB-PUB-970210-13; (decreased amount) tbx6<sud102/sud102> ZDB-PUB-190826-12; (decreased amount) tbx6<ti1/ti1> ZDB-PUB-190826-12
- dido1 (death inducer-obliterator 1): (viability) dido1<mn0101Gt/mn0101Gt> ZDB-PUB-110523-11; (movement behavioral quality) dido1<mn0101Gt/mn0101Gt> ZDB-PUB-110523-11
- clocka: (increased amount) AB + MO1-clocka ZDB-PUB-170709-3; (decreased amount) AB + MO1-clocka ZDB-PUB-170709-3; (decreased amount) AB + MO1-clocka ZDB-PUB-130402-4; 2 more
- isl1a: (immobile) isl1a<sa29/sa29> ZDB-PUB-090429-10; (decreased size) AB + MO4-isl1a ZDB-PUB-150401-3; (dead) isl1a<sa29/sa29> ZDB-PUB-090429-10
- stk11: (decreased weight) stk11<hu1968/hu1968> ZDB-PUB-110317-20; (viability) stk11<hu1968/hu1968> ZDB-PUB-110317-20; (increased amount) stk11<gd15Gt/gd15Gt> ZDB-PUB-160608-6; 8 more
- macroh2a2: (curved dorsal) WT + MO1-macroh2a2 ZDB-PUB-090914-37
- kank2: (edematous) AB + MO1-kank2 + MO4-tp53 ZDB-PUB-150512-2; (edematous) AB + MO2-kank2 + MO4-tp53 ZDB-PUB-150512-2
- klhl31: (anterior-posterior axis deformed) s883Tg + MO1-klhl31 ZDB-PUB-090310-18
- trim33 (tripartite motif containing 33): (lethal (sensu genetics)) trim33<tc239b/tc239b> ZDB-PUB-060503-2; (macrophage spatial pattern) trim33<t30813/t30813>; i114Tg; ump2Tg ZDB-PUB-170721-7; (viability) trim33<tu244b/tu244b> ZDB-PUB-970210-21; 12 more
- atp2a1: (bent) atp2a1<ty20/ty20> ZDB-PUB-970210-34; (movement behavioral quality) atp2a1<ty20/ty20> ZDB-PUB-970210-34; (bent) atp2a1<tm286/tm286> ZDB-PUB-970210-34; 38 more
- mtmr12 (myotubularin related protein 12): (decreased mobility) AB + MO2-mtmr12 ZDB-PUB-130710-122; (decreased length) AB + MO2-mtmr12 ZDB-PUB-130710-122
- chsy1: (decreased length) WT + MO2-chsy1 + MO4-tp53 ZDB-PUB-101209-20; (decreased length) WT + MO1-chsy1 + MO3-chsy1 ZDB-PUB-101209-19; (lacks parts or has fewer parts of type pectoral fin) WT + MO1-chsy1 + MO3-chsy1 ZDB-PUB-101209-19; 1 more
- rmrp: (decreased amount) rmrp<zf3563/zf3563> ZDB-PUB-190627-12; (increased amount) rmrp<zf3563/zf3563> ZDB-PUB-190627-12; (increased length) rmrp<zf3563/zf3563> ZDB-PUB-190627-12; 1 more
- ins: (increased amount) WT + MO2-ins ZDB-PUB-151216-14; (glucose increased amount) ins<bns102/bns102> ZDB-PUB-181207-26; (decreased life span) ins<bns102/bns102> ZDB-PUB-181207-26
- zbtb17: (decreased amount) TU + MO2-zbtb17 ZDB-PUB-170308-8; (decreased amount) TU + MO1-zbtb17 ZDB-PUB-170308-8
- nt5c2b: (increased amount) AB + MO1-nt5c2b ZDB-PUB-201002-190; (decreased amount) AB + MO1-nt5c2b ZDB-PUB-201002-190
- cyp11a1.1: (dead) AB + MO1-cyp11a1.1 ZDB-PUB-130610-78; (decreased length) WT + MO1-cyp11a1.1 ZDB-PUB-051219-6
- unm_t30447: (bent) unm_t30447<t30447> (TU) ZDB-PUB-060606-1
- cmlc1: (increased amount) cmlc1<az4/az4> ZDB-PUB-171007-6; (increased amount) cmlc1<az3/az3> ZDB-PUB-171007-6
- copb2: (lethal (sensu genetics)) copb2<tz226/tz226> ZDB-PUB-060503-2; (lethal (sensu genetics)) copb2<m475/m475> (AB) ZDB-PUB-060503-2; (dead) copb2<b1327/b1327> (AB/TU) ZDB-PUB-210828-48; 22 more
- sec24c: (decreased length) AB + MO2-sec24c ZDB-PUB-100511-10
- pogza: (decreased size) WT + MO1-pogza ZDB-PUB-151109-1
- hoxa13a: (decreased width) WT + MO1-hoxa13a ZDB-PUB-090227-5
- whr: (shape) whr<cm27> ZDB-PUB-060503-2
- pnpla6 (patatin-like phospholipase domain containing 6): (anterior-posterior axis shortened) TU + MO1-pnpla6 ZDB-PUB-121004-11
- dtl: (curved dorsal) dtl<hi447Tg/hi447Tg> ZDB-PUB-020521-9; (bent) dtl<hi3627Tg> ZDB-PUB-060503-2; (viability) dtl<hi447Tg/hi447Tg> ZDB-PUB-040708-1; 3 more
- unm_th242f: (decreased mobility) unm_th242f<th242f/th242f> ZDB-PUB-970210-34; (viability) unm_th242f<th242f/th242f> ZDB-PUB-970210-34
- trappc14: (curved) WT + MO1-trappc14 ZDB-PUB-190902-4
- nme3 (NME/NM23 nucleoside diphosphate kinase 3): (3',5'-cyclic AMP decreased amount) WT + MO1-nme3 ZDB-PUB-161209-4
- unm_ta53b: (viability) unm_ta53b<ta53b/ta53b> ZDB-PUB-970210-33; (viability) unm_ta53b<ta53b/ta53b> ZDB-PUB-970210-19
- cpt1b: (decreased amount) cpt1b<ecn2/ecn2> ZDB-PUB-200729-8; (increased weight) cpt1b<ecn2/ecn2> ZDB-PUB-200729-8; (protein increased amount) cpt1b<ecn2/ecn2> ZDB-PUB-200729-8
- gabra2a: (decreased amount) AB + MO1-gabra2a ZDB-PUB-171113-12
- f11r.1 (F11 receptor, tandem duplicate 1): (absent) f11r.1<sd43/sd43> ZDB-PUB-230501-42; (decreased mobility) jam<tr254a/tr254a> ZDB-PUB-970210-34; (viability) jam<tr254a/tr254a> ZDB-PUB-970210-34; 1 more
- unm_m607: (decreased length) unm_m607<m607> (AB) ZDB-PUB-970210-3; (shape) unm_m607<m607> (AB) ZDB-PUB-060503-2
- nob: (viability) nob<tt288/tt288> ZDB-PUB-970210-33; (lethal (sensu genetics)) nob<tt288/tt288> ZDB-PUB-060503-2
- map2k4b: (decreased length) WT + MO1-map2k4b ZDB-PUB-100625-9
- oma1: (decreased amount) AB + MO1-oma1 ZDB-PUB-150916-18; (mitochondrion decreased functionality) AB + MO1-oma1 ZDB-PUB-150916-18; (increased amount) AB + MO1-oma1 ZDB-PUB-150916-18; 1 more
- nuf2 (UF2 component of NDC80 kinetochore complex): (viability) nuf2<hi2769Tg/hi2769Tg> ZDB-PUB-040708-1; (atrophied) nuf2<hi2769Tg/hi2769Tg> ZDB-PUB-040708-1; (necrotic) nuf2<hi2769Tg/hi2769Tg> ZDB-PUB-040708-1
- dctn1a: (lethal (sensu genetics)) dctn1a<m632/m632> ZDB-PUB-010912-22
- linc.phox2bb: (dead) linc.phox2bb<a177/a177> (AB/TL) ZDB-PUB-190109-13; (decreased life span) linc.phox2bb<a177/a177> (AB/TL) ZDB-PUB-190109-13; (decreased fertility) linc.phox2bb<a177/a177> (AB/TL) ZDB-PUB-190109-13; 1 more
- slc2a1a: (decreased pigmentation) zf565Tg + MO3-slc2a1a ZDB-PUB-141112-7; (apoptotic process increased occurrence) WT + MO1-slc2a1a ZDB-PUB-060323-23; (apoptotic process increased occurrence) WT + MO1-slc2a1a ZDB-PUB-200513-11; 2 more
- tm4sf5 (transmembrane 4 L six family member 5): (decreased length) WT + MO2-tm4sf5 ZDB-PUB-140605-1; (decreased length) WT + MO1-tm4sf5 ZDB-PUB-140605-1
- rtn4ip1: (decreased mobility) AB + MO1-rtn4ip1 ZDB-PUB-151125-14
- usp4: (decreased amount) AB + MO3-usp4 ZDB-PUB-170505-9; (decreased life span) WT + MO2-usp4 ZDB-PUB-120125-31; (decreased amount) AB + MO2-usp4 ZDB-PUB-170505-9; 2 more
- mgaa (MAX dimerization protein MGA a): (decreased size) WT + MO1-mgaa ZDB-PUB-100105-40; (decreased amount) mgaa<ihb801/ihb801> ZDB-PUB-181017-10; (dorsal region increased distribution) mgaa<ihb801/ihb801> ZDB-PUB-181017-10; 5 more
- trpa1b: (decreased amount) trpa1b<sou18/sou18> (AB) ZDB-PUB-241127-12; (increased amount) trpa1b<sou18/sou18> (AB) ZDB-PUB-241127-12; (absent) trpa1b<sou18/sou18> (AB) ZDB-PUB-241127-12
- mybpc1: (decreased life span) WT + MO1-mybpc1 ZDB-PUB-130805-21
- qam: (lethal (sensu genetics)) qam<ta81/ta81> ZDB-PUB-060503-2; (viability) qam<ty41/ty41> ZDB-PUB-970210-32; (viability) qam<tf208/tf208> ZDB-PUB-970210-32; 9 more
- atp6ap2: (unpigmented) atp6ap2<hi3681Tg/hi3681Tg> ZDB-PUB-040708-1; (decreased pigmentation) atp6ap2<p250/p250> (AB/TU) ZDB-PUB-120404-16
- chrd: (shape) chrd<tt250/tt250> ZDB-PUB-060503-2; (wholly ventralized) WT + MO1-chrd ZDB-PUB-100317-27; (wholly ventralized) chrd<tm84/tm84> ZDB-PUB-970210-8; 29 more
- pglyrp5: (superoxide dismutase activity decreased process quality) AB + MO2-pglyrp5 ZDB-PUB-250201-8; (catalase activity decreased process quality) AB + MO2-pglyrp5 ZDB-PUB-250201-8; (decreased amount) AB + MO2-pglyrp5 ZDB-PUB-250201-8; 3 more
- unm_tv214a: (decreased length) unm_tv214a<tv214a> ZDB-PUB-060503-2; (decreased length) unm_tv214a<tv214a/tv214a> ZDB-PUB-970210-9
- tbxta: (shape) tbxta<m147> (AB) ZDB-PUB-060503-2; (lethal (sensu genetics)) tbxta<ts260/ts260> ZDB-PUB-060503-2; (posterior region morphology) tbxta<b195/b195> ZDB-PUB-020716-23; 11 more
- traf7: (curved) sd2Tg/sd2Tg; zn1Tg/zn1Tg + MO1-traf7 ZDB-PUB-230413-50
- nrg1 (neuregulin 1): (decreased life span) AB + MO8-nrg1 ZDB-PUB-170214-13; (swimming process quality) nrg1<nc26/nc26> ZDB-PUB-171222-9; (decreased length) nrg1<nc26/nc26> ZDB-PUB-171222-9; 6 more
- vtg3: (dead) vtg3<inr102/inr102> (TU) ZDB-PUB-190807-7; (decreased life span) vtg3<inr102/inr102> (TU) ZDB-PUB-190807-7
- pap: (shape) pap<m629> (AB) ZDB-PUB-060503-2
- tur: (lethal (sensu genetics)) tur<tm314/tm314> ZDB-PUB-060503-2; (lethal (sensu genetics)) tur<te305/te305> ZDB-PUB-060503-2; (viability) tur<tt272a/tt272a> ZDB-PUB-970210-34; 68 more
- bmp6: (increased amount) bmp6<hj1/hj1> ZDB-PUB-220602-13; (decreased amount) bmp6<hj2/hj2> ZDB-PUB-220602-13; (increased amount) bmp6<hj2/hj2> ZDB-PUB-220602-13
- ptpra: (decreased length) WT + MO1-ptpra ZDB-PUB-100302-20; (decreased length) ptpra<hu3334/hu3334> ZDB-PUB-100302-20; (dead) ptpra<hu3334/hu3334> ZDB-PUB-100302-20
- cot: (lethal (sensu genetics)) cot<tv205b/tv205b> ZDB-PUB-060503-2; (viability) cot<tv205b/tv205b> ZDB-PUB-970210-32; (viability) cot<tz264/tz264> ZDB-PUB-970210-32; 1 more
- mir20b: (decreased amount) s883Tg + MO2-mir20b ZDB-PUB-200214-3
- cxcr3.2: (increased amount) cxcr3.2<hu6044/hu6044> (AB/TL) ZDB-PUB-190919-9
- brsk2b: (decreased length) brsk2b<zf3706/zf3706> (TU) ZDB-PUB-220628-9; (increased amount) brsk2b<zf3706/zf3706> (TU) ZDB-PUB-220628-9; (decreased length) brsk2b<zf3706/+> (TU) ZDB-PUB-220628-9; 2 more
- mpzl1l: (decreased length) WT + MO2-mpzl1l ZDB-PUB-140529-6; (decreased length) WT + MO1-mpzl1l ZDB-PUB-140529-6
- gja5b: (spotted) gja5b<t1/t1> ZDB-PUB-151125-6; (spotted) gja5b<dtq270/dtq270> ZDB-PUB-151125-6; (spotted) gja5b<dmh7/+> ZDB-PUB-170825-12; 4 more
- unm_tg248c: (decreased mobility) unm_tg248c<tg248c/tg248c> ZDB-PUB-970210-34
- mrb: (curved ventral) mrb<m305> (AB) ZDB-PUB-990105-3; (shape) mrb<m305> (AB) ZDB-PUB-060503-2
- unm_b875: (edematous) unm_b875<b875/b875> ZDB-PUB-061227-7
- ilk: (absent) ilk<hu801/+> ZDB-PUB-070806-6; (decreased amount) ilk<m347/m347> ZDB-PUB-181127-44; (shape) ilk<m347/m347> (AB) ZDB-PUB-060503-2; 2 more
- ahsa1a: (decreased amount) ahsa1a<mb23/mb23> ZDB-PUB-220714-11
- vwa8: (embryo development delayed) AB + MO2-vwa8 ZDB-PUB-211022-18; (decreased length) AB + MO1-vwa8 ZDB-PUB-211022-18; (embryo development delayed) AB + MO1-vwa8 + MO2-vwa8 ZDB-PUB-211022-18; 1 more
- ccdc78: (decreased length) AB + MO1-ccdc78 ZDB-PUB-120724-21; (decreased size) AB + MO1-ccdc78 ZDB-PUB-120724-21
- unm_tft91: (dead) unm_tft91<tft91/tft91> (AB) ZDB-PUB-110119-23
- nifk: (viability) nifk<hi1581Tg/hi1581Tg> ZDB-PUB-040708-1
- scgn: (increased amount) scgn<zf3193/zf3193> ZDB-PUB-230102-7; (increased distance whole organism) scgn<zf3193/zf3193> ZDB-PUB-230102-7; (decreased amount) scgn<zf3193/zf3193> ZDB-PUB-230102-7; 4 more
- prkcg (protein kinase C, gamma): (viability) WT + MO1-prkcg ZDB-PUB-100614-18
- lurap1: (anterior-posterior axis decreased length) lurap1<sdu20/sdu20> ZDB-PUB-171109-4; (anterior-posterior axis bent) WT + MO1-lurap1 ZDB-PUB-161110-16; (morphology) lurap1<sdu20/sdu20> ZDB-PUB-171109-4
- agrn: (decreased length) WT + MO1-agrn ZDB-PUB-061205-2; (immobile) WT + MO1-agrn ZDB-PUB-061205-2
- shoc2: (decreased amount) shoc2<uky101/uky101> ZDB-PUB-181018-7; (decreased amount) shoc2<uky102/uky102> ZDB-PUB-181018-7; (increased amount) shoc2<uky101/uky101> ZDB-PUB-181018-7
- gpr183a: (increased amount) gpr183a<ioz9/ioz9> (AB/TU) ZDB-PUB-170214-118
- unm_tft48: (dead) unm_tft48<tft48/tft48> (AB) ZDB-PUB-110119-23
- vdac1: (decreased amount) WT + MO1-vdac1 + MO2-vdac1 ZDB-PUB-161120-7
- lect2.1: (anterior-posterior axis curved) AB + MO1-lect2.1 ZDB-PUB-140821-3
- smad5: (lethal (sensu genetics)) smad5<ta206/ta206> ZDB-PUB-060503-2; (wholly dorsalized) WT + MO3-smad5 ZDB-PUB-110316-14; (wholly dorsalized) WT + MO3-smad5 ZDB-PUB-070907-21; 42 more
- dbl: (shape) dbl<m468> (AB) ZDB-PUB-060503-2; (curved ventral) dbl<m587> (AB) ZDB-PUB-990105-3; (curved ventral) dbl<m153> (AB) ZDB-PUB-990105-3; 5 more
- pycard: (absent) pycard<imb9/imb9> (AB) ZDB-PUB-220920-24; (decreased amount) pycard<imb9/imb9> (AB) ZDB-PUB-220920-24
- glcci1a: (anatomical axis curved dorsal) AB + MO1-glcci1a ZDB-PUB-111011-29; (decreased length) AB + MO1-glcci1a ZDB-PUB-111011-29; (decreased length) AB + MO2-glcci1a ZDB-PUB-111011-29; 1 more
- haus3 (HAUS augmin like complex subunit 3): (dead) haus3<hkz2/hkz2> (AB) ZDB-PUB-110119-28
- slc17a6b (solute carrier family 17 member 6b): (viability) slc17a6b<tc257z/tc257z> ZDB-PUB-970210-36; (lethal (sensu genetics)) slc17a6b<tc257z/tc257z> ZDB-PUB-060503-2; (increased amount) slc17a6b<tc257z/tc257z> ZDB-PUB-150616-2
